Organism: Caenorhabditis elegans
Source: WormBase anatomy annotations

Genes expressed here: enriched, WBPaper00025141 (951):
glh-4, Y45F3A.1, C27F2.7, unc-22, ggtb-1, C54G4.5, gar-3, dhhc-3, ugt-46, Y7A5A.5, hst-1, Y48G1BM.6, T19C4.5, nhr-95, melo-1, snn-1, F56F10.2, tag-68, C50E10.1, usp28, dnc-1, ssna-1, T26C11.4, unc-44, F35A5.8,
pkc-1, gst-14, eol-1, gpd-3, R07A4.2, F10G7.5, mdt-29, Y102A5C.2, F32D8.12, clec-147, Y37E11B.1, C03B1.3, elpc-2, K12H6.5, F58A4.2, aipr-1, smg-8, T27E4.1, cpn-4, algn-14, egl-47, ppm-1.A, R11H6.5, mvk-1, rpm-1,
tag-180, flp-2, Y57A10A.3, sqt-2, pdpr-1, chdp-1, zyg-9, mif-1, unc-79, spp-2, sru-46, mdt-28, C03F11.4, nubp-1, Y105C5B.19, Y48E1C.2, atl-1, bath-21, kin-2, cyy-1, Y51H4A.1, C32F10.8, lin-13, epg-5, R08H2.8,
ilys-5, Y46G5A.14, F43E2.6, ubc-14, ptp-3, C16C8.5, sec-61.B, T16G12.1, lido-11, C49C3.8, F18H3.1, tbc-7, C31H5.5, pbs-1, nhr-104, F15D4.6, C17F4.7, M01G12.14, Y62E10A.13, C40A11.8, Y51H7BR.4, F21E9.6, F08G12.1, cpr-9, trp-1,
nepr-1, lin-17, F13A2.2, H06H21.37, Y41D4A.6, Y54E5A.8, spe-15, C27C7.1, pud-1.2, F31E3.2, W04G5.7, abl-1, C27F2.6, hint-3, pud-2.2, sru-28, nmtn-1, K08F9.4, F30F8.1, C33D3.3, ser-4, pdr-1, unc-9, bath-30, lsm-5,
tbc-18, dhs-17, T08A9.13, tba-7, F42H10.2, C33F10.4, Y54E2A.10, Y46G5A.20, bus-8B, ptrg-1, Y119D3B.21, cls-3, rig-3, F45E12.5, ZK858.5, srx-70, dpy-30, syp-5, egc-1, srg-18, unc-40, R07E4.3, spc-1, fbxa-192, sut-6,
C53B7.2, alh-11, Y53G8AL.1, K09F5.6, syd-1, col-130, mutd-1, plp-1, attf-5, wdfy-3, K07F5.6, unc-10, uggt-1, F49H12.3, lmd-2, gpcp-1, Y37H2C.4, C38D9.2, F08G5.3, asps-1, vha-13, clr-1, hrg-11.4, F36H9.7, rme-8,
ddx-46, prx-5, glb-30, Y75B8A.39, F47D12.3, ret-1, fbxa-197, gly-12, dhcr-7, C42C1.12, Y102A5C.6, H11L12.1, rrf-1, nssp-44, ife-5, F58H7.5, pdl-1, gpc-2, Y71A12C.2, znfx-1, T02E9.5, Y69H2.3, mag-1, C09F5.3, egg-4,
nsph-4.2, prmn-1, F15D4.5, moa-2, ZK688.9, C11H1.7, tag-342, rab-6.1, K09E9.3, lfi-1, hzl-1, T16A9.5, srbc-31, F41E6.5, B0261.7, srh-70, C17E7.9, F45F2.9, tba-4, C24H12.2, W04A8.1, htrl-1, srxa-10, Y41E3.1, calf-1,
C14A11.9, C49C8.8, mxl-2, Y57G7A.5, gopc-1, W06B4.1, sto-6, R09H3.2, dmsr-7, pbs-6, T13H5.1, ekl-1, dbd-9, zer-1, unc-76, nlp-15, C17H12.2, T27E9.2, Y62E10A.23, spp-5, dnj-1, tbx-43, chil-1, flp-5, mai-1,
Y7A5A.3, D2030.11, F08D12.12, ubc-19, ets-6, sng-1, K08F11.1, F10E7.9, Y111B2A.2, Y37H2A.10, C26B9.2, fbxa-167, nhr-116, apa-2, T11G6.5, nhr-3, hot-6, R09F10.3, T05B9.1, T16G12.3, srw-122, sup-46, Y105C5B.20, nssp-11, T05E12.6,
lgc-31, rnp-2, Y34B4A.4, ccdc-149, ins-18, ced-6, mig-23, hgo-1, fbxa-106, unc-8, W09C3.3, cla-1, F46A8.3, Y34B4A.7, R09H3.3, nsph-4.1, unc-77, Y22D7AR.3, acr-2, eat-18, ZC449.1, W04C9.5, madf-1, idpp-13, hpo-30,
fmo-5, Y38H6C.7, AH10.2, his-74, R07E5.11, sfxn-1.4, lin-2, cmd-1, wnk-1, lin-52, rskd-1, tps-1, ntl-4, pigx-1, F42G10.1, blos-1, blos-8, C04B4.2, unc-58, srt-63, ned-8, twk-46, F09G8.5, K02E2.6, famp-1,
ubr-5, Y59A8B.12, K10B2.4, dpy-20, Y51A2D.18, fbxa-153, mig-13, mrp-6, C25D7.12, fbxa-94, cku-80, T28A8.3, Y75B7B.1, B0524.5, jmjd-5, F48E3.2, oga-1, T04D3.8, srh-41, lbp-9, mus-81, unc-69, R07E4.5, nep-18, flp-13,
ric-3, ppfr-1, Y32F6A.4, Y37H2B.1, rig-6, F54F12.2, atat-2, lact-9, fis-2, lipl-5, pde-4, unc-18, clec-103, fkb-8, dcar-1, athp-2, clec-150, blos-9, mtk-1, T28F3.8, C17D12.5, pqn-36, ZK973.11, dnj-8, lin-25,
rpb-11, F53B1.3, sri-62, clec-57, zmp-1, flp-4, C34F11.2, mdh-2, par-5, C25D7.10, T19D12.6, syg-1, gcy-19, R12C12.7, ivd-1, sdc-2, clec-12, abhd-3.1, D2030.7, F58A3.4, K02E2.8, snu-13, ttr-52, rexd-1, ilys-4,
droe-8, fbxa-115, mab-9, snr-6, Y39A1A.24, pph-6, unc-112, cdk-11.1, cec-7, Y73B3A.7, pas-2, D2096.5, romo-1, fog-2, C17H11.1, T27F6.7, ucr-2.1, Y82E9BR.17, F17C11.13, nssp-22, Y47H10A.4, cal-8, fbxa-206, gar-2, snf-5,
W03F8.2, Y56A3A.2, R12C12.5, bpl-1, nduc-2, unc-2, F44E2.6, ajm-1, plg-1, eif-3.D, dnj-23, trpp-9, glb-32, letm-1, rnh-2, pqn-15, C53A5.9, K10C9.7, dyrb-1, C29F4.3, nssp-84, F32D8.11, gst-24, Y57G11C.1147, F59E12.6,
Y22D7AL.7, Y116F11A.6, nekl-2, nra-1, acy-1, C34F6.9, srd-43, K08C9.1, hip-1, Y57A10A.29, sec-15, str-57, K08E7.6, ast-1, cyp-33C4, nth-1, cyn-3, W02G9.4, C36C5.15, VB0393L.2, mbl-1, T23G11.7, Y106G6G.2, nuo-3, W09B6.4,
F59E12.16, C45B2.2, ubr-4, ubl-5, F41B4.3, mtcu-1, cka-2, Y65B4A.7, unc-5, pcdr-1, ZK287.1, lon-2, rev-3, cdd-2, F14D2.5, F28C6.10, ben-1, glb-18, cdk-5, nape-1, sbt-1, cest-15, spp-3, pals-23, F54F7.6,
cyn-11, stg-2, madd-3, fbxa-90, lelo-1, nanp-1, C30E1.9, Y53F4B.12, Y55F3BR.1, fbxa-212, F19D8.2, W04B5.8, F22D6.8, T28D9.1, hxk-1, F23C8.8, bath-36, nlp-68, F44E5.1, unc-11, rde-12, fbxa-152, lig-4, K05C4.9, F23H11.7,
K01A11.1, F27D4.6, pals-33, W03G11.4, Y34D9A.8, C47E8.3, ins-1, bath-35, Y71F9B.2, lev-10, ced-1, fbxa-100, nlp-99, simr-1, otpl-4, Y75B12B.1, Y111B2A.12, pgs-1, anoh-2, F58B6.11, aldo-1, srsx-5, gst-31, R11H6.2, his-71,
twk-30, zhp-4, F37D6.3, pqn-39, srh-177, lgc-46, C16A11.4, F22D6.9, cyp-33C7, Y39A3CL.3, clip-1, rskn-1, rgs-1, F49E2.5, hda-11, rsd-2, F08F3.1, Y43F8A.2, F29A7.4, fbxa-171, F53A3.7, C03E10.3, C15H9.5, hot-2, fbxb-14,
egl-10, T20B12.5, E01G6.2, nlp-21, F13C5.1, F58D5.2, fezf-1, nex-1, F37C4.5, Y18H1A.4, C01A2.6, fbxa-108, H23L24.1, C09E8.1, fbxa-193, Y9C12A.1, ttr-57, gba-1, memb-2, sid-5, rho-1, sfxn-2, gpa-9, ric-7, Y71F9B.1,
R01E6.7, gld-1, rpb-4, gst-29, cyn-7, ric-19, jip-1, Y74C10AL.2, rab-37, casy-1, W04B5.2, rlbp-1, pmp-3, C01C4.3, nspg-9, gly-2, Y48G8AL.7, unc-26, eif-3.C, B0336.13, pfk-1.1, rars-2, C29G2.7, Y37D8A.8, Y47G7B.2,
Y82E9BR.18, srw-40, Y57E12AL.6, CD4.8, lmp-2, dct-10, F55C12.4, pef-1, cutl-19, C15H9.9, Y19D10A.10, mdt-31, ubr-1, gras-1, K07A1.3, F46C5.2, srsx-25, F56A11.5, pinn-1, Y57A10A.7, unc-41, F34D10.3, pals-38, asg-1, twk-29,
T10D4.6, mdf-1, ldh-1, F47B8.3, cbd-1, bath-19, hrg-9, C50F4.4, mcu-1, scbp-2, hpo-39, eif-3.L, soap-1, pcbd-1, ftt-2, Y67A10A.7, Y47D3A.5, str-253, K05C4.8, ndx-4, unc-17, Y72A10A.1, cha-1, ints-7, W04B5.3,
coh-1, ccnk-1, Y22D7AR.6, F21D5.5, twk-40, C16E9.2, add-1, F14H3.15, emb-30, frpr-14, srp-8, F32B5.7, F25B4.4, F46H5.3, ubxn-1, rpt-1, C31B8.12, hen-1, K01A2.10, unc-6, C03H5.6, mct-4, ZK154.6, kin-4, Y105C5A.15,
ZC477.3, Y48G1BM.10, spas-1, cima-1, blos-7, F54E4.4, F33E2.10, sumv-2, rpy-1, meic-1, rgef-1, gln-6, dmd-4, tcc-1, ftn-2, F44E2.9, cah-3, jnk-1, T21B10.3, B0507.1, dct-16, snr-1, unc-38, cwn-1, glod-4,
dpy-22, twf-2, B0001.4, zfp-3, T14B4.8, Y67D8C.9, K04C1.3, dnbp-1, M02E1.1, klc-2, ced-12, aps-1, lin-61, F57B7.2, ptl-1, sedl-1, supr-1, lir-3, jph-1, ttbk-7, F35H10.5, K02D10.4, pigo-1, npr-16, T04D1.2,
neg-1, pafo-1, B0336.7, D2005.3, hmg-12, R02D5.4, cul-1, ncbp-1, lec-1, unc-31, flp-32, ced-7, spe-9, tbc-19, mdt-9, usp-33, cpr-1, spp-1, best-18, npr-29, pph-7, cnb-1, arrd-18, ttx-1, R08D7.5,
lsm-6, ZK265.7, cpar-1, wdr-20, drh-1, lin-10, Y110A2AR.1, F15G9.1, F32D8.15, ZK616.2, acr-12, F19B10.1, slx-1, C05E11.3, Y47D3A.20, F43G6.17, W08F4.12, ZK792.7, asp-9, F45G2.7, ssu-2, F49H12.4, comt-3, rcs-1, glh-1,
ttr-11, ndrr-2, aps-2, dpy-5, mtr-4, ZK402.5, C05C12.6, mre-11, unc-1, Y38E10A.24, sig-7, tbc-11, sqt-1, swsn-4, Y32H12A.8, stau-1, unc-57, cdc-48.2, hda-3, dop-6, srsx-6, unc-63, dhs-12, T16G12.12, cus-2,
lgg-3, C17F4.2, svop-1, rsp-5, sago-2, nlp-81, unc-68, his-72, Y54F10BM.9, nhr-182, F55H2.7, Y54F10BM.3, ndx-1, syd-2, anat-1, lsm-7, pitp-1, ZK512.4, mtm-9, skih-2, C28C12.12, Y46G5A.34, ceh-84, gpx-4, pid-4,
lin-24, R05F9.9, iglr-1, cdk-11.2, tbc-8, elo-5, C25A11.10, mtq-2, Y50D4B.1, trpp-3, cnnm-3, F17C11.6, hcf-1, T10B11.6, Y6E2A.5, lido-12, F28B3.10, lron-14, C16H3.3, exc-6, C53A5.13, F49H12.2, Y49E10.16, H14A12.5, emr-1,
Y7A5A.24, C17H12.10, ksr-1, otub-1, C15C8.7, F54G2.1, dnj-3, Y38H6C.20, F59F4.3, nhr-240, plc-1, snt-1, nkcc-1, mcp-1, C39F7.1, C07H6.2, F07H5.4, ufm-1, nssp-12, W09C3.1, aex-3, pals-31, dgn-3, immp-2, R10E4.11,
npr-39, piki-1, tig-2, Y53F4B.36, hda-5, tbc-16, dop-1, R09A8.5, jkk-1, F09F7.5, ddn-1, irld-65, rund-1, sru-27, emre-1, Y6E2A.4, Y110A7A.7, arrd-26, nlp-57, pxn-1, mpz-1, cyp-33C5, mca-3, C15B12.1, aat-5,
sulp-6, unc-3, mtpn-1, W02B12.13, gldi-5, cuc-1, C50D2.6, F19C6.2, rgs-6, srd-8, Y43F8B.10, feh-1, gid-8, cec-8, sel-11, tin-9.1, npr-20, gbb-1, C33C12.4, C55C3.3, noca-2, baz-2, tba-2, T14B1.1, F59B8.1,
frm-3

Genes expressed here: enriched, WBPaper00025141; WBPaper00061651 (39):
egl-30, M03E7.1, twk-13, tpan-1, ncx-4, T10B5.4, madd-4, acc-4, lron-5, ces-1, unc-80, npr-2, unc-115, ZC155.2, nssp-78, gtnt-48, F21A9.2, nlp-9, rab-3, unc-4, elt-1, hecw-1, ric-4, K07C11.7, glb-22,
Y119C1B.3, cdc-14, F28E10.1, msh-5, C26D10.6, twk-49, acr-14, gpr-158, glr-5, tsp-7, sax-7, K09E4.4, C06E7.2, ugt-50

Genes expressed here: enriched, WBPaper00061651 (54):
- linc-25 (ncRNA)
- twk-43 (Potassium channel domain-containing protein)
- F32B4.5 (KCTD8/12/16 H1 domain-containing protein)
- F47G4.4 (WD_REPEATS_REGION domain-containing protein)
- twk-48 (Potassium channel domain-containing protein)
- C29H12.6 (uncharacterized protein)
- ctc-3
- F02E9.10 (WD_REPEATS_REGION domain-containing protein)
- gei-3 (HMG box domain-containing protein)
- dpy-23 (AP-2 complex subunit mu)
- unc-62 (Homeobox protein unc-62)
- lron-9 (eLRR (extracellular Leucine-Rich Repeat) ONly)
- cle-1 (Collagen alpha-1(XVIII) chain;Endostatin domain-containing protein;Fibronectin type-III domain-containing protein)
- cho-1 (High-affinity choline transporter 1)
- F31F7.2 (VWFA domain-containing protein)
- K09F6.10 (DNA-directed DNA polymerase)
- W05E10.5 (GATA zinc finger domain-containing protein 14-like)
- Y55B1BR.6 (Ovule protein)
- gab-1 (Gamma-aminobutyric acid receptor subunit beta)
- zyx-1 (Zyxin)
- oig-5 (Ig-like domain-containing protein)
- ctc-1
- K09F6.13 (Nuclear receptor domain-containing protein)
- K05F1.1 (uncharacterized protein)
- sup-1 (Protein SUP-1)
- atp-6
- F29B9.12 (uncharacterized protein)
- F43C9.2 (Calmodulin;EF-hand domain-containing protein)
- egl-44 (TEA domain-containing protein;Transcription enhancer factor-like protein egl-44)
- C06E2.9 (Neuropeptide-Like Protein)
- lntl-1 (LIN-24 (Twenty-four) Like)
- T01G1.2 (uncharacterized protein)
- unc-54 (Myosin-4)
- lgc-36 (Ligand-Gated ion Channel)
- W05H12.1 (Activin_recp domain-containing protein)
- C08G9.1 (Activin_recp domain-containing protein)
- frm-1 (Moesin/ezrin/radixin homolog 1)
- F26E4.3 (putative peptidase C1-like protein F26E4.3)
- cal-4 (EF-hand domain-containing protein)
- ncs-2 (Neuronal calcium sensor 2)
- bnc-1 (Basonuclin zinc finger protein homolog)
- C25A6.1 (Serine/threonine-protein phosphatase)
- mihp-1 (MIP-1-5)
- eat-6 (Sodium/potassium-transporting ATPase subunit alpha)
- his-24 (Histone 24)
- ND5 (NADH dehydrogenase subunit 5)
- pacs-1 (Phosphofurin acidic cluster sorting protein 2)
- glr-4 (GLutamate Receptor family (AMPA))
- nssp-58 (Protein quiver)
- C09G5.13 (DUF19 domain-containing protein)
- F47F2.1 (cAMP-dependent protein kinase, catalytic subunit-like)
- zzz-1 (G-protein coupled receptors family 1 profile domain-containing protein)
- aqp-7 (Aquaporin-9)
- T28D6.5 (CUB domain-containing protein)

Further genes annotated to more specific terms (138):
- acc-1 (Acetylcholine-gated chloride channel subunit acc-1;Ligand-gated ion channel 50)
- acr-18 (AcetylCholine Receptor)
- acr-19 (AcetylCholine Receptor)
- acr-9 (AcetylCholine Receptor)
- acs-2 (Medium-chain acyl-CoA ligase ACSF2, mitochondrial)
- acy-2 (adenylate cyclase)
- agr-1 (Agrin)
- anp-1 (Aminopeptidase)
- asic-1 (Degenerin-like protein asic-1)
- B0391.14 (VOC domain-containing protein)
- B0391.8 (pseudo)
- C05B5.4 (uncharacterized protein)
- C13A2.12 (Trichohyalin)
- C18B2.2 (sulfotransferase family protein)
- C24H12.1 (F-box domain-containing protein)
- cav-1 (Caveolin;Caveolin-1)
- ceh-100 (Homeobox domain-containing protein)
- ceh-13 (Homeobox protein ceh-13)
- ceh-18 (Homeobox protein ceh-18;POU domain protein)
- ceh-20 (Homeobox protein ceh-20)
- ceh-21 (Homeobox protein ceh-21)
- ceh-30 (Homeobox protein ceh-30)
- ceh-38 (Homeobox protein ceh-38;One cut domain family member)
- ceh-39 (Homeobox protein ceh-39)
- ceh-41 (Homeobox domain-containing protein)
- ceh-44 (Homeobox protein cut-like ceh-44)
- ceh-48 (One cut domain family member)
- ceh-58 (Homeobox domain-containing protein)
- ceh-6 (Homeobox protein ceh-6)
- ceh-74 (Homeobox domain-containing protein)
- ceh-82 (Homeobox domain-containing protein)
- ceh-88 (Homeobox domain-containing protein)
- ceh-89 (Homeodomain-only protein)
- cutl-23 (VWFA domain-containing protein;von Willebrand factor type A domain protein)
- daf-37 (G-protein coupled receptor daf-37)
- ddr-2 (Discoidin domain-containing receptor tyrosine kinase B)
- del-1 (Amiloride-sensitive sodium channel subunit alpha;Degenerin del-1)
- dhs-16 (3beta-hydroxysteroid dehydrogenase dhs-16)
- EGAP4.1 (uncharacterized protein)
- epac-1 (Rap guanine nucleotide exchange factor 1)
- exc-7 (RRM domain-containing protein)
- exp-1 (Gamma-aminobutyric acid receptor exp-1)
- exp-2 (BTB domain-containing protein)
- F02A9.1 (uncharacterized protein)
- F08G12.3 (RasGEF domain protein)
- F08G5.19 (ncRNA)
- F11C1.4 (Lipid droplet-associated hydrolase)
- F22F1.2 (non-specific serine/threonine protein kinase)
- F32B5.2 (Glycoprotein)
- F32D8.7 (BPTI/Kunitz inhibitor domain-containing protein)
- F38B6.6 (Protein O-mannosyl-transferase F38B6.6)
- F41F3.10 (ncRNA)
- F46A8.11 (DUF7154 domain-containing protein)
- F46A8.9 (pseudo)
- F52A8.3 (uncharacterized protein)
- F55C5.6 (pseudo)
- fax-1 (Nuclear hormone receptor family member fax-1)
- fbxb-67 (F-box domain-containing protein)
- flp-11 (SPLDEEDFAPESPLQ-amide)
- fmil-1 (GAIN-B domain-containing protein)
- frpr-7 (G-protein coupled receptors family 1 profile domain-containing protein)
- gbb-2 (Gamma-aminobutyric acid type B receptor subunit 2)
- gem-4 (Nicotinic receptor-associated protein 1)
- glb-7 (Globin domain-containing protein)
- H08M01.1 (RING-type domain-containing protein)
- H14E04.2 (Winged helix-turn-helix domain-containing protein)
- H43I07.4 (uncharacterized protein)
- hot-8 (Protein quiver)
- igcm-1 (B-cell receptor CD22-like)
- inx-8 (Innexin-8)
- irk-2 (Inward rectifier potassium channel irk-1)
- irx-1 (Putative iroquois-class homeodomain protein irx-1)
- K01A11.8 (ncRNA)
- K03H6.5 (G-protein coupled receptors family 1 profile domain-containing protein)
- K09F6.15 (uncharacterized protein)
- K09F6.6 (SET domain-containing protein)
- K09F6.9 (Major sperm protein)
- lect-2 (Leukocyte cell-derived chemotaxin-2 homolog)
- lgc-37 (Ligand-Gated ion Channel)
- lgc-4 (Ligand-gated ion channel 4)
- lgc-42 (Ligand-Gated ion Channel)
- lin-29 (C2H2-type domain-containing protein;Zinc finger transcription factor lin-29)
- lin-41 (Protein lin-41)
- linc-165 (ncRNA)
- mctp-1 (C2 domain-containing protein)
- mec-9 (Kunitz/Bovine pancreatic trypsin inhibitor domain protein)
- mig-1 (Frizzled-4)
- mig-39 (HAT C-terminal dimerization domain-containing protein;Zinc finger BED domain-containing protein 39)
- mom-5 (Protein mom-5)
- nep-26 (Neprilysin)
- npr-30 (G-protein coupled receptors family 1 profile domain-containing protein)
- npr-6 (G-protein coupled receptors family 1 profile domain-containing protein)
- nssp-20 (Activin_recp domain-containing protein)
- nssp-30 (AAI domain-containing protein)
- nsy-7 (Transcription factor nsy-7)
- odr-2 (Homolog of Odr-2 (Two);Protein quiver;Protein sleepless)
- pll-1 (Phosphoinositide phospholipase C)
- R07D5.2 (G-protein coupled receptors family 1 profile domain-containing protein)
- R10E11.5 (Apolipoprotein A1/A4/E domain protein)
- rabr-3 (Ras-related protein Rab-2A)
- rabr-4 (Ras-related protein Rab-2A)
- rhgf-1 (Guanine nucleotide exchange factor)
- rrc-1 (GTPase-activating protein rrc-1)
- selt-1.2 (Thioredoxin reductase-like selenoprotein T homolog selt-1.2)
- ser-2 (G-protein coupled receptors family 1 profile domain-containing protein;Tyramine receptor Ser-2)
- sod-4 (Extracellular superoxide dismutase;Superoxide dismutase)
- soem-1 (Protein soem-1)
- srb-16 (Serpentine receptor class beta-16)
- srh-15 (Serpentine Receptor, class H)
- sri-18 (Serpentine Receptor, class T)
- sulp-2 (STAS domain-containing protein)
- syg-2 (Nephrin;Synaptogenesis protein syg-2)
- T01C1.4 (Ovule protein)
- T04C9.7 (ncRNA)
- T28F12.1 (uncharacterized protein)
- tag-4 (DBD_Tnp_Mut domain-containing protein)
- tba-9 (Tubulin alpha chain)
- try-7 (Peptidase S1 domain-containing protein)
- twk-35 (Potassium channel domain-containing protein)
- twk-39 (Potassium channel domain-containing protein)
- twk-7 (TWiK family of potassium channels protein 7)
- ugt-65 (NADH dehydrogenase subunit 1;UDP-glucuronosyltransferase)
- unc-129 (BMP-like protein unc-129)
- unc-55 (Nuclear hormone receptor unc-55)
- unc-75 (RRM domain-containing protein)
- W10C4.1 (G-protein coupled receptors family 1 profile domain-containing protein)
- Y37F4.1 (BAR domain-containing protein)
- Y39A3B.1 (Peptidase M28 domain-containing protein)
- Y53F4B.51 (uncharacterized protein)
- Y73B6A.1 (Protein kinase domain-containing protein)
- zag-1 (Zinc finger E-box-binding homeobox protein zag-1)
- zfh-2 (Zinc Finger and Homeobox;Zinc finger homeobox protein 4;Zinc finger protein)
- zig-8 (Zwei Ig domain protein zig-8)
- ZK353.10 (Cell division protein FtsL)
- ZK353.4 (uncharacterized protein)
- ZK622.5 (Cadherin domain-containing protein)
- ZK742.6 (uncharacterized protein)
- ZK757.2 (uncharacterized protein)

Structure: SAB
Neuron class of three interneurons, which send processes anteriorly up the sub-lateral cords in the head.
Identifier: WBbt:0005396
Parent terms: is a interneuron; is a cholinergic neuron; is a nerve ring neuron
Child terms with annotated genes: SABVR (53); SABVL (238); SABD (229)
